# IRF8 (interferon regulatory factor 8)

Organism: Homo sapiens
Source: ChEA3 tissue library, breast
Content: genes co-expressed with the factor in samples of this tissue

Co-expressed genes (300):
SASH3, CD53, HLA-DPA1, MS4A1, HLA-DRA, DOCK2, NCKAP1L, CYBB, CD48, SELL, HLA-DQB1, LAPTM5, NAPSB, TRAF3IP3, RASSF2, HLA-DMB, ITGB2, CCR2, RNASE6, IL16, PARVG, HLA-DMA, LCP1, PTPRC, NCF4,
LCP2, CD74, ADAMDEC1, TFEC, IL10RA, THEMIS2, MPEG1, IKZF1, PIK3AP1, HLA-DRB1, JAK3, MYO1G, SNX20, CR2, IGKV1-5, ADA2, HLA-DOA, CYTIP, DOK3, CD300A, ADAM28, DOCK8, IGLC2, STK17B, FCRLA,
FAM78A, IGHV3-11, PIM2, ARHGAP30, WIPF1, SLA, CD27, CCR5, ALOX5, CD52, CORO1A, CSF2RB, FCMR, HLA-DRB3, PTPN6, PRKCB, LYZ, MARCHF1, ITGAL, PLCB2, LGALS9, IGKV2-28, FCRL1, CTSS, BTN3A3,
IGKV1D-39, TRBJ2-4, FCGR2B, IGHV3-30, GZMK, IL2RB, TRAJ1, DOCK10, IGHG1, MS4A6A, HLA-DOB, IGKV1-9, IFI30, RASAL3, SLAMF8, LAT2, APOBEC3G, IGHV4-31, CD79B, CYTH4, EPSTI1, IGHV1-69-2, IGKV3-20, CD86, TMC8,
CCR1, WDFY4, STAP1, CD19, CD22, CXCL9, IGKC, LY86, IGHV3-43, IGKV3-15, IGHV4-59, IGLV3-19, PLXNC1, CLEC10A, NCF2, IGKV1-12, SLC7A7, CD79A, CXCR4, TRAV1-1, TBC1D10C, IGLV3-21, NLRC5, CSF1R, IGHV3-23,
IGHJ5, TRAJ27, NCF1C, GIMAP4, IGKV1-27, CH17-224D4.2, MYO1F, TRAC, TYROBP, MEF2C, ITGAX, TRAJ18, GIMAP7, IGLV1-40, SELPLG, IGHV4-4, GIMAP5, CALHM6, IGLV8-61, PLEK, GBP5, CELF2, IGHV4-39, ZEB2, CD84,
PLA2G2D, IGKV4-1, GVINP1, SRGN, IL1R2, CCL19, AIF1, FGR, LILRB4, EVI2B, ADPRH, C1orf162, FLI1, SPI1, APOL3, PSMB9, SLCO2B1, PTPN7, RASGRP2, PAX5, GBP4, ARHGDIB, IGLV5-48, SYK, GNG2,
IGHV3-7, TRBJ2-6, LILRB1, GIMAP6, AC009286.1, RIPOR2, CD4, GAPT, RNASET2, C3AR1, TRAJ45, CCR7, CLEC2D, IGHV3-74, TRAJ44, FPR3, PLEKHO2, PTPRCAP, CTSH, PIK3CG, HLA-E, TRAJ30, CH17-60O17.5, CCDC88B, IGHV3-33,
HCK, SAMD9L, LILRB2, CD37, CLEC17A, FCGR3A, UBD, NFAM1, TRAJ49, GRAP, INPP5D, CD1C, BTK, ITGA4, VCAM1, TRIM22, SIRPG, RCSD1, IGHV3-15, HVCN1, TRBV23-1, RGS1, RESF1, ARHGAP45, CARD8,
DOCK11, IGKJ2, TAGAP, CD38, GCSAM, IGHG2, ELMO1, SAMSN1, SP110, PRDM1, SP140, GBP2, SLAMF7, NRROS, TIPE2, DENND3, IGLV3-1, LRRK2, AKNA, MFNG, IRAG2, TRAF1, MAP4K1, IGHM, TMEM176B,
GZMM, IGKV1-33, GAB3, C1QB, TRAJ2, IGLV4-69, IGHD3-3, PTGDS, TMEM131L, HLA-F, LYL1, PIK3CD, STX11, CD14, EBI3, IGHV1-46, VAV1, FMNL3, FCER2, SEPTIN6, HCLS1, IGKV1-39, BTLA, VNN2, KLHL6,
CCL22, NME8, CNTRL, SLC15A3, IRF5, LILRB3, CD72, MS4A4A, CLEC4A, HLA-DPB1, GPSM3, COX20P2, PILRA, CH17-224D4.1, CMKLR1, MRC1, FCRL3, CARD11, CERKL, CLECL1, IRAK3, CD1D, FYB1, LMO2, CD80
